Organism: Schizosaccharomyces pombe
Source: PomBase single-locus phenotype annotations

Genes whose perturbation gives this phenotype (8):
- hsk1 (Dbf4(Dfp1)-dependent protein kinase Hsk1): hsk1-1312 (amino_acid_mutation, Not assayed or wild type, Western blot assay) PMID:11027263; hsk1-89 (amino_acid_mutation, Not assayed or wild type, cell growth assay) PMID:21099360; hsk1-89 (amino_acid_mutation, Not assayed or wild type, Western blot assay) PMID:21099360
- rad9 (checkpoint clamp complex protein Rad9): rad9-T412A,S423A (amino_acid_mutation, Not assayed or wild type, Western blot assay) PMID:15155581
- cds1 (replication checkpoint kinase cds1): cds1-H81A (amino_acid_mutation, Not assayed or wild type, Western blot assay) PMID:15173168; cds1-T11A (amino_acid_mutation, Not assayed or wild type, gel electrophoresis) PMID:11313465; cds1-FHA (amino_acid_mutation, Not assayed or wild type, Western blot assay) PMID:15173168; 4 more
- mcm4 (MCM DNA helicase complex subunit Mcm4): cdc21-M68 (unknown, Not assayed or wild type, Western blot assay) PMID:18180284
- rad3 (ATR checkpoint kinase Rad3): rad3-D2249E (amino_acid_mutation, Not assayed or wild type, Western blot assay) PMID:21561865; rad3-D2249E (amino_acid_mutation, Not assayed or wild type, Western blot assay) PMID:10559981; rad3delta (deletion, Western blot assay) PMID:21561865; 4 more
- mrc1 (claspin): mrc1delta (deletion, Western blot assay) PMID:15173168; mrc1delta (deletion, Western blot assay) PMID:11715017; mrc1-TQ (amino_acid_mutation, Not assayed or wild type, Western blot assay) PMID:16618806; 1 more
- rad26 (ATR checkpoint kinase regulatory subunit Rad26): rad26delta (deletion, Western blot assay) PMID:21561865
- cdc45 (DNA replication pre-initiation complex subunit Cdc45): cdc45-3A (amino_acid_mutation, Not assayed or wild type, Western blot assay) PMID:34108240

Phenotype: abolished protein phosphorylation during cellular response to hydroxyurea
A cellular process phenotype observed in the vegetative growth phase of the life cycle in which the phosphorylation of one or more specific proteins, or of specific protein sites, does not occur during a cellular response to hydroxyurea.
Identifier: FYPO:0004550
Synonyms: abolished protein phosphorylation during cellular response to HU; abolished protein phosphorylation during cellular response to hydroxyurea during vegetative growth; protein phosphorylation abolished during cellular response to hydroxyurea
Parent terms: is a abolished protein phosphorylation during vegetative growth
